Organism: Homo sapiens
Source: Harmonizome dataset Pathway Commons Protein-Protein Interactions
Set type: interacting protein
Association: protein-protein associations from low-throughput or high-throughput protein-protein interaction data
Measurement: association by data aggregation

Genes (1247):
AARS1, ABAT, ABCC3, ABCE1, ABCF1, ABHD16A, ACAA1, ACAD9, ACADM, ACADVL, ACAT1, ACBD5, ACER3, ACLY, ACO2, ACOX1, ACP1, ACSL3, ACSL5, ACSM3, ACTA2, ACTB, ACTBL2, ACTC1, ACTG1,
ACTG2, ACTN1, ACTN4, ACTR2, ACTR3, ADAMTSL4, ADAP1, ADD1, ADD3, AFDN, AGL, AGO1, AGO2, AGPS, AGR2, AHCY, AHNAK, AHSG, AIFM1, AIMP2, AIP, AK2, AKAP9, AKR7A2, AKT1,
ALB, ALDH18A1, ALDH1B1, ALDH2, ALDH3A2, ALDH9A1, ALDOA, ALDOC, ALOX5AP, ALYREF, AMPD1, ANK2, ANKHD1, ANKRD17, ANP32A, ANP32B, ANXA1, ANXA2, ANXA3, ANXA4, ANXA5, ANXA6, ANXA7, AP1B1, AP2A1,
AP2B1, AP2M1, AP2S1, AP3D1, AP3S1, APEX1, APMAP, APOBEC3B, APOE, APRT, ARAF, ARCN1, ARF1, ARF3, ARF4, ARF5, ARF6, ARHGAP1, ARHGAP21, ARHGAP8, ARHGEF6, ARL1, ARL2, ARPC3, ARPC4,
ARPC5L, ARR3, ARRB1, ARRB2, ASNS, ASS1, ATAD3A, ATF2, ATG3, ATG4B, ATG7, ATIC, ATP1A1, ATP2A2, ATP2A3, ATP5F1A, ATP5F1B, ATP5F1C, ATP5ME, ATP5MG, ATP5PB, ATP5PO, ATP6V0A1, ATP6V0C, ATXN2L,
B3GAT3, BASP1, BCAP31, BCKDHA, BCLAF1, BLVRB, BOLA2, BRIX1, BSG, BUB3, BYSL, BZW1, BZW2, C18orf32, C1QBP, CAB39L, CACYBP, CAD, CALM1, CALML5, CALR, CALU, CAMK2D, CAND1, CANX,
CAP1, CAPN1, CAPN5, CAPNS1, CAPRIN1, CAPZA1, CAPZA2, CAPZB, CARM1, CAT, CBL, CBR3, CBX3, CCAR1, CCT2, CCT3, CCT4, CCT5, CCT6A, CCT7, CCT8, CD2AP, CD44, CD9, CDC5L,
CDC73, CDH1, CDK1, CDK13, CDK2, CDK3, CDK4, CDK5, CDK7, CFL1, CHCHD3, CHD4, CHMP2A, CHMP4B, CHUK, CIRBP, CKAP4, CKB, CLNS1A, CLTA, CLTB, CLTC, CLTCL1, CNBP, CNDP2,
CNN2, CNOT1, CNOT9, COASY, COLGALT1, COPA, COPB1, COPB2, COPG1, COPRS, CORO1C, COXFA4, CPNE1, CPSF6, CPSF7, CPT1A, CRKL, CS, CSE1L, CSNK1A1, CSNK1A1L, CSNK2A1, CSNK2B, CSTB, CTNNA1,
CTNNB1, CTNND1, CTPS1, CTSA, CTSB, CTSD, CTSH, CTTN, CUL3, CUTA, CYC1, CYCS, CYFIP1, CYP2C8, CYP4Z2P, CYTH1, CYTH2, CYTH3, DAGLB, DARS1, DAZAP1, DBN1, DCD, DCPH1, DDB1,
DDOST, DDX1, DDX17, DDX18, DDX21, DDX39B, DDX3X, DDX42, DDX47, DDX5, DDX6, DECR1, DES, DGAT2L7P, DGKE, DGKZ, DHX15, DHX16, DHX29, DHX30, DHX9, DIAPH1, DKC1, DLAT, DLD,
DNAJB1, DNAJC10, DNAJC7, DNM1L, DNM2, DNMT1, DOK1, DRG1, DSC2, DSG1, DSP, DSTN, DTD1, DTYMK, DUSP23, DUT, DYNC1H1, DYNC1I2, DYNC1LI2, EBNA1BP2, ECH1, ECPAS, EDC4, EEF1A1, EEF1A2,
EEF1B2, EEF1D, EEF1G, EEF2, EFTUD2, EHD1, EHD4, EIF2A, EIF2AK4, EIF2S1, EIF3A, EIF3C, EIF3D, EIF3E, EIF3I, EIF3K, EIF3L, EIF4A1, EIF4A3, EIF4B, EIF4E, EIF4G1, EIF4G2, EIF4G3, EIF4H,
EIF5A, EIF5A2, ELAVL1, ELP6, EMD, ENO1, ENO2, EPB41, EPB41L2, EPCAM, EPDR1, EPN1, EPPK1, EPRS1, EPS15, EPS15L1, ERAP1, ERH, ERLIN1, ERO1A, ERP29, ESD, ESYT1, ETF1, ETFA,
ETHE1, EWSR1, EXOC3, EXOSC9, EZR, F7, FAM91A1, FANCI, FAR2, FARSB, FASN, FBL, FBXO32, FBXO6, FCGBP, FDFT1, FERMT2, FERMT3, FH, FIS1, FKBP1A, FKBP4, FLCN, FLG2, FLNA,
FLNB, FLNC, FLOT1, FN1, FNIP1, FNTA, FSCN1, FTSJ3, FUBP1, FUBP3, FUS, G3BP1, G3BP2, G6PD, GABARAP, GABARAPL1, GABARAPL2, GALK1, GANAB, GAPDH, GARS1, GART, GCN1, GFAP, GLRX3,
GLS, GLUD2, GMPS, GNAI3, GNB1L, GNB2, GNPAT, GOLGA7, GOT1, GP1BB, GPC6, GPI, GRB2, GRK5, GRPEL1, GRWD1, GSN, GSTK1, GSTP1, GTF2B, GTF2I, GTF3C4, GYG1, GYS1, H1-1,
H1-10, H1-2, H1-4, H2AC21, H2AC4, H2BC13, H2BC17, H2BC21, H3-4, H4C6, HACD3, HADHA, HADHB, HBA2, HBE1, HBG1, HBG2, HBZ, HDAC2, HDHD5, HEATR1, HEBP2, HIP1, HIP1R, HK1,
HK2, HLA-A, HLA-B, HLA-H, HMGA1, HMGB2, HNRNPA0, HNRNPA1, HNRNPA2B1, HNRNPA3, HNRNPAB, HNRNPC, HNRNPD, HNRNPDL, HNRNPF, HNRNPH1, HNRNPH2, HNRNPH3, HNRNPK, HNRNPL, HNRNPM, HNRNPR, HNRNPU, HNRNPUL1, HP1BP3,
HPRT1, HSD17B10, HSD17B3, HSD17B4, HSDL2, HSP90AA1, HSP90AA2P, HSP90AB1, HSP90B1, HSPA1B, HSPA1L, HSPA4, HSPA5, HSPA6, HSPA7, HSPA8, HSPA9, HSPB1, HSPD1, HSPE1, HSPH1, HTATSF1, HUWE1, HYOU1, IARS1,
IDH1, IDH2, IGF2BP1, IGF2BP2, IGF2BP3, IGF2R, IGHG1, IGHG2, IGHM, IGKC, IGKV1-5, IKBKE, IKBKG, IL20RA, ILF2, ILF3, IMMT, IMPDH2, INPP4B, INPPL1, IPO5, IPO7, IQGAP1, ISG15, IST1,
ITGA2, ITGA4, ITGA5, ITGA6, ITGB1, ITGB4, ITSN2, JUP, KARS1, KBTBD6, KCNAB1, KEAP1, KHSRP, KIDINS220, KIF2C, KIF5B, KPNA2, KPNB1, KRAS, KRT1, KRT10, KRT13, KRT14, KRT16, KRT17,
KRT18, KRT19, KRT2, KRT24, KRT3, KRT4, KRT5, KRT6A, KRT6B, KRT6C, KRT7, KRT75, KRT76, KRT77, KRT8, KRT82, KRT9, KYAT3, KYNU, LARP1, LARS1, LBR, LDHA, LDHB, LEO1,
LETM2, LGALS1, LGALS3, LGALS3BP, LGALS4, LGALS7B, LGMN, LIMA1, LLGL2, LMNA, LMNB1, LONP1, LRPPRC, LRRC59, LSM1, LSM2, LSM3, LYAR, LYPLA1, LYPLA2, MACF1, MACROD1, MACROH2A1, MAP1B, MAP2K6,
MAP4, MAPK1, MAPRE1, MARCKS, MARCKSL1, MARK2, MARS1, MATR3, MBNL1, MCC, MCM2, MCM3, MCM4, MCM5, MCM7, MDH2, MDN1, MED14, MEMO1, MIF, MLH1, MOB1A, MOGS, MOV10, MRPL19,
MRPL43, MRPS23, MRTO4, MTHFD1, MTREX, MUC2, MX1, MYBBP1A, MYDGF, MYH10, MYH14, MYH9, MYL6, MYO18A, MYO1C, MYO1E, MYOC, NAA10, NAA15, NAA38, NACA, NAP1L1, NAPA, NBR1, NCF4,
NCOA7, NDFIP2, NDRG1, NDUFA2, NDUFS1, NDUFS3, NDUFS8, NEDD4, NEDD8, NEK9, NHERF1, NIF3L1, NIPSNAP1, NIPSNAP2, NKTR, NME1, NME2, NME2P1, NOLC1, NONO, NOP10, NOP56, NPEPPS, NPM1, NQO1,
NSDHL, NSF, NSMAF, NSUN2, NT5C3B, NTF4, NTPCR, NUCLEOLIN, NUDC, NUDT1, NUDT21, NUDT4, NUMA1, NUP155, NUP188, NUP210, NUP214, NUP62, NUP88, NUP93, NXF1, OAT, OPA1, OTUB1, OXSR1,
P4HB, PABPC1, PABPC3, PABPC4, PABPN1, PAFAH1B3, PAICS, PARP1, PARP12, PARVA, PCBD1, PCBP1, PCBP2, PCK2, PCM1, PCMT1, PCNA, PDCD10, PDCD6, PDCD6IP, PDHA1, PDIA3, PDIA4, PDIA6, PDS5A,
PDZD8, PES1, PFDN2, PFKFB3, PFKL, PFKP, PFN1, PFN2, PGAM1, PGAM2, PGAM5, PGK1, PGM2, PHB1, PHB2, PHF5A, PHGDH, PHLDB1, PI4KA, PICALM, PIGS, PIK3R2, PIN1, PIP, PITPNB,
PKLR, PKM, PKN2, PKP1, PLCB3, PLEC, PLEK2, PLLP, PLOD1, PLOD3, PLPP2, PLS1, PLS3, PMS2, PMVK, PNP, POF1B, POLR1A, POLR1B, POLR1F, POLR2A, POTEE, POTEKP, PPA1, PPIA,
PPIB, PPID, PPIF, PPIH, PPIL1, PPM1A, PPM1B, PPP1CA, PPP1CB, PPP1CC, PPP1R12A, PPP2CA, PPP2R1A, PPP2R2B, PPP2R2D, PPT1, PRDX1, PRDX2, PRDX3, PRDX4, PRDX5, PRDX6, PRKAR2A, PRKCI, PRKDC,
PRMT1, PRMT5, PRPF19, PRPF3, PRPF38B, PRPF39, PRPF8, PRPH, PRRC2C, PRXL2A, PSMA1, PSMA4, PSMA5, PSMA6, PSMA7, PSMB1, PSMB2, PSMB5, PSMC1, PSMC3, PSMC5, PSMC6, PSMD11, PSMD12, PSMD13,
PSMD2, PSMD3, PSMD6, PSMD9, PSME3, PTBP1, PTGDS, PTGES2, PTGES3, PTP4A2, PTPN1, PTPN11, PTPN23, PTPN9, PTPRH, PUM1, PUS1, PWP1, PYCR1, PYGB, QARS, QKI, QPCT, RAB10, RAB11A,
RAB11FIP5, RAB14, RAB15, RAB1A, RAB2A, RAB2B, RAB33B, RAB35, RAB39A, RAB6A, RAB7A, RABL6, RAC1, RAC2, RACK1, RAD23B, RALA, RALB, RAN, RANBP1, RANBP6, RANGAP1, RAP1B, RAP2B, RAP2C,
RAPGEFL1, RARS1, RAVER1, RBBP4, RBBP6, RBM10, RBM14, RBM3, RBM34, RBM39, RBM4, RBMX, RBMXL2, RCBTB1, RCC1, RCC2, RCN2, RDX, REPS1, RFC4, RHEB, RHOC, RO60, RPA1, RPL10,
RPL10A, RPL10L, RPL11, RPL12, RPL13, RPL13A, RPL14, RPL15, RPL17, RPL18, RPL18A, RPL19, RPL21, RPL22, RPL23, RPL23A, RPL24, RPL26, RPL27, RPL28, RPL3, RPL30, RPL31, RPL32, RPL35,
RPL36, RPL38, RPL4, RPL5, RPL6, RPL7, RPL7A, RPL8, RPLP0, RPLP1, RPLP2, RPN1, RPN2, RPS10, RPS11, RPS13, RPS14, RPS15A, RPS16, RPS17, RPS18, RPS19, RPS2, RPS20, RPS21,
RPS23, RPS24, RPS25, RPS26, RPS27, RPS28, RPS3, RPS3A, RPS4X, RPS5, RPS6, RPS7, RPS8, RPS9, RPSA, RPTN, RRAS, RRBP1, RSL1D1, RTCB, RTN4, RUVBL1, RUVBL2, S100A10, S100A11,
S100A16, S100A2, S100A7, S100A8, S100A9, SAG, SAMHD1, SAR1A, SAR1B, SARNP, SARS1, SART3, SCAP, SCCPDH, SCP2, SCRIB, SCYL2, SDC3, SDCBP, SDHA, SDHB, SEC22B, SEC23A, SEC24A, SEC24B,
SEC24C, SEC31A, SEC61A1, SELENBP1, SEPTIN11, SEPTIN2, SEPTIN7, SEPTIN9, SERBP1, SERPINB13, SERPINB2, SERPINB3, SERPINB4, SERPINF1, SERPINH1, SF1, SF3B1, SF3B2, SF3B3, SFN, SFPQ, SFXN1, SGPL1, SHMT2, SIN3A,
SLC25A1, SLC25A12, SLC25A13, SLC25A23, SLC25A24, SLC25A3, SLC25A5, SLC2A1, SLC3A2, SLIRP, SMARCA4, SMARCA5, SMCHD1, SNAPIN, SND1, SNRNP200, SNRNP70, SNRPB, SNRPC, SNRPD1, SNRPD2, SNRPD3, SNRPE, SNRPF, SNRPG,
SNX3, SNX5, SPIN1, SPIN3, SPINDOC, SPTAN1, SPTBN1, SQOR, SQSTM1, SRI, SRM, SRP14, SRP54, SRP72, SRP9, SRPK1, SRRM2, SRRT, SRSF1, SRSF3, SRSF5, SRSF6, SRSF7, SRSF9, SSB,
SSBP1, SSR4, SSRP1, STAP2, STARD10, STAT5B, STBD1, STIP1, STK38, STMN1, STOM, STON2, STXBP5, SUMO1, SUMO2, SUMO4, SUPT16H, SYK, SYNCRIP, SYNE1, TAB1, TACSTD2, TAF15, TAGLN, TAGLN2,
TARDBP, TARS1, TBC1D15, TBC1D2B, TBC1D4, TCERG1, TCOF1, TCP1, TENM3, TEX10, TF, TFAM, TFG, TFRC, TGM1, THRA, THRAP3, TIA1, TIAL1, TIMM44, TIMM50, TIMM9, TKT, TLN1, TMED10,
TMEM109, TMEM160, TMEM33, TMOD2, TMOD3, TMPO, TMSB4X, TMX1, TNPO1, TNPO2, TNRC6B, TOMM34, TOP1, TOP2A, TPD52, TPD52L2, TPI1, TPM1, TPM3, TPM4, TPR, TPRG1L, TPRN, TRA2A, TRAP1,
TRAPPC2, TRIM21, TRIM23, TRIM25, TRIM28, TRPV4, TSPAN8, TTC39B, TTC9C, TTLL12, TUBA1A, TUBA1B, TUBA1C, TUBA3C, TUBA4A, TUBA8, TUBB, TUBB1, TUBB2A, TUBB3, TUBB4A, TUBB4B, TUBB6, TUFM, TXN,
TXN2, TXNDC5, TYMS, U2AF2, U2SURP, UBA52, UBAP2L, UBB, UBC, UBE2L3, UBE2M, UBE2N, UBE2NL, UBL5, UBR4, UBR5, UCK2, UGDH, UPF1, UQCRC1, UQCRC2, UTP18, VAMP8, VAPA, VARS1,
VASP, VCAM1, VCL, VCP, VDAC1, VDAC2, VDAC3, VIM, VPS35, VPS45, VPS51, VSNL1, VTA1, VTN, WBP2, WDR1, WDR11, WDR26, WDR36, WDR45B, WDR77, XPO1, XPO5, XPO7, XRCC5,
XRCC6, XRN2, YAE1, YARS1, YBX1, YBX3, YES1, YTHDC2, YTHDF2, YWHAB, YWHAE, YWHAG, YWHAH, YWHAQ, YWHAZ, ZC3H15, ZER1, ZNF184, ZNF302, ZNFX1, ZRANB2, ZYX

Set: CLIC1
chloride intracellular channel 1. Chloride channels are a diverse group of proteins that regulate fundamental cellular processes including stabilization of cell membrane potential, transepithelial transport, maintenance of intracellular pH, and regulation of cell volume. Chloride intracellular channel 1 is a member of the p64 family; the protein localizes principally to the cell nucleus and exhibits both nuclear and plasma membrane chloride ion channel activity. [provided by RefSeq, Jul 2008] (NCBI Entrez Gene Database, 1192)
Link: http://www.ncbi.nlm.nih.gov/gene/1192
